OCULOCUTANEOUS ALBINISM
Homo sapiens, Enrichr library ClinVar 2025

Set type: genes associated with a disease
Resource: https://www.ncbi.nlm.nih.gov/clinvar/

Genes (9):
- WDR45 (WD repeat domain 45)
- AMACR (alpha-methylacyl-CoA racemase)
- SLC45A2 (solute carrier family 45 member 2)
- MITF (melanocyte inducing transcription factor)
- LRMDA (leucine rich melanocyte differentiation associated)
- OCA2 (OCA2 melanosomal transmembrane protein)
- TYRP1 (tyrosinase related protein 1)
- TYR (tyrosinase)
- SLC24A5 (solute carrier family 24 member 5)
